L-tryptophan catabolic process
Candidozyma auris, Gene Ontology annotations

The chemical reactions and pathways resulting in the breakdown of L-tryptophan.

Identifier: GO:0006569
Synonyms: tryptophan breakdown; tryptophan catabolism; tryptophan degradation
Parent terms: is a amino acid catabolic process; is a aromatic amino acid catabolic process; is a indole-containing compound catabolic process; is a proteinogenic amino acid catabolic process
Aspect: biological process
Evidence codes: IEA electronic annotation

Genes annotated directly (3):
- B9J08_000789: acts upstream of or within, IEA
- B9J08_000273: acts upstream of or within, IEA
- CJI97_000274: acts upstream of or within, IEA
